regulation of calcium ion-dependent exocytosis of neurotransmitter
Drosophila melanogaster, Gene Ontology annotations

Any process that modulates the frequency, rate or extent of calcium ion-dependent exocytosis of neurotransmitter.

Identifier: GO:1903233
Parent terms: is a regulation of calcium ion-dependent exocytosis; is a regulation of synaptic vesicle exocytosis
Regulates: regulates calcium ion-regulated exocytosis of neurotransmitter
Child terms with annotated genes: regulation of presynaptic dense core granule exocytosis (1)
Aspect: biological process
Evidence codes: ISS sequence or structural similarity

Genes annotated directly (1):
- Rab3GAP1 (RAB3 GTPase activating protein subunit 1): involved in, ISS (has output glutamate(1-))

Further genes annotated to more specific terms (1):
mop
